# CAT tailing (GO:0140708)

Organism: Homo sapiens
Source: miEAA, GO Annotations indirect mature

microRNAs (1):
hsa-miR-16-5p
